GO term: transmembrane ascorbate ferrireductase activity
Species: Mus musculus
Database: Gene Ontology annotations
Description: Oxidation of Fe(3+) to Fe(2+) on the outer side of a membrane coupled to the reduction of L-ascorbate to monodehydro-L-ascorbate radical on the inner side of a membrane. Electrons get transferred across the membrane during the reaction.
Identifier: GO:0140571
Synonyms: ascorbate-cytochrome b5 reductase activity; L-ascorbate-cytochrome-b5 reductase activity; L-ascorbate:ferricytochrome-b5 oxidoreductase activity
Parent terms: is a oxidoreduction-driven active transmembrane transporter activity; is a oxidoreductase activity, acting on metal ions
Aspect: molecular function
Evidence codes: IBA biological aspect of ancestor; IDA direct assay; IEA electronic annotation; IMP mutant phenotype; ISO sequence orthology; ISS sequence or structural similarity

Genes annotated directly (5):
- Cyb561d2 (cytochrome b-561 domain containing 2): enables, IMP PMID:17938141; IEA
- Cyb561 (cytochrome b-561): enables, IEA
- Cyb561d1 (cytochrome b-561 domain containing 1): enables, IEA
- Cybrd1 (cytochrome b reductase 1): enables, IDA PMID:17068337; IEA; ISS; IBA; 1 more
- Cyb561a3 (cytochrome b561 family, member A3): enables, IDA PMID:16911521; IEA; IBA
